# Uterus

Organism: Homo sapiens
Source: Enrichr library Human Gene Atlas
Set type: genes expressed above or below average in a tissue or tissue sample
Resource: http://biogps.org/downloads/

Genes (200):
HOXA10, COL14A1, H1-8, EDNRA, DCN, EFCAB13, CHRDL2, SBF2, IGFBP5, MGC10947, CDH26, PDGFC, PLN, LPP, CALHM2, LUM, PDLIM7, EBF1, REV3L, TBL1X, SLC24A3, SPART, RERG, HPGD, GPR161,
LRRC23, WNT5A, LOC643439, SSPN, RAMP1, RERGL, ZNF213, PDZD2, LOC91461, EMILIN1, PDZRN3, STON1, LOC647106, PAEP, DUSP15, PTGFR, ADAMTS5, PPP1R12B, COL4A5, CXCL12, ASPN, SFRP1, RAI2, ZNF516, THUMPD1,
SOX17, CNN1, PARVA, COL4A6, HOXD3, RPL23AP32, GRIN3A, FAM199X, FERMT2, SPEG, NR2F2, TCEAL1, SLC39A13, PPP1CB, KLHL13, DCHS1, IL6ST, INTS3, RHBDD1, AKAP13, ELL, COL3A1, RASL12, COL27A1, C1QTNF2,
RBFOX2, MYL9, TES, MAP4K5, CADPS2, PAWR, ZNF292, RAP2C, HAND2-AS1, ITGA11, KCNK6, TCF7L2, ZFP36L1, STAB2, SMTN, PBX1, RBPJ, OGN, ZEB1, RREB1, PCOLCE, ISLR, KCNMA1, ESR1, HHATL,
SORCS2, FOXO1, CLIC4, NME9, BNC2, LOC644052, DKFZP586C0721, MFAP5, MOXD1, CMAHP, TTC28, FOXK1, CHRDL1, SH3PXD2B, ACTRT1, RECQL, DDAH2, ACTA2, EMX2, TLE1, DCP1B, ZNF12, MEIS2, LOC400084, FILIP1L,
TIAM2, AOPEP, MACF1, RAB11FIP2, PTGER3, KANK1, MITF, RSPRY1, MYLK, DENND2A, HOXA11, STRN3, TULP3, EPS8, YTHDF3, DENND2B, PDLIM5, PALLD, SOCS2, PKD1L1, TMEM47, H2BW2, TPM2, PCDH11X, LOC285193,
OSR2, CSPG4, SLC18A2, PKD2, SFRP4, MCAM, AWAT2, TAGLN, ZNF438, CFAP53, CDC42EP3, IGF1, PLAGL1, PHF21B, WT1, LIMS2, MYH11, RPL24, MRGPRF, TMEM106A, CDH13, CPSF1, HOXD9, CCN1, DTD2,
CUL5, WNK3, BTBD16, BOC, TCEAL4, FLNA, MT4, SVIL, KCNMB1, ACTG2, MSRB3, KLHL20, RNPS1, KDM7A, GABPB2, MEIS1, SMOC2, SAMD4A, CALD1, SYNPO2, KANK2, BAG2, TRPC1, TGFB1I1, ATP2B4
